Organism: Homo sapiens
Source: Harmonizome dataset GO Biological Process Annotations 2015
Set type: biological process

Genes (9):
DICER1, TIGAR, NKX3-2, SPDEF, YIPF6, CDH1, C1GALT1, PRDM1, KLF5

Gene list: intestinal epithelial cell development
The process whose specific outcome is the progression of a columnar/cuboidal epithelial cell of the intestine over time, from its formation to the mature structure. (Gene Ontology, GO_0060576)
Link: http://amigo.geneontology.org/amigo/term/GO:0060576
